Set: MP_ABNORMAL_PRIMORDIAL_GERM_CELL_APOPTOSIS
Species: Mus musculus
Database: MSigDB 2026.2.Mm, Mammalian Phenotype Ontology
Description: change in the timing or the number of primordial germ cells undergoing programmed cell death
Exact source: MP:0011610

Members (8):
- Faap100 (Fanconi anemia core complex associated protein 100)
- Wnt5a (WNT family member 5A)
- Brip1 (BRCA1 interacting protein C-terminal helicase 1)
- Mad2l2 (MAD2 mitotic arrest deficient-like 2)
- Kitl (kit ligand)
- Rest (RE1-silencing transcription factor)
- Kctd19 (potassium channel tetramerisation domain containing 19)
- Ror2 (receptor tyrosine kinase-like orphan receptor 2)
